Disease: Pulmonary Blastoma
Species: Homo sapiens
Database: DisGeNET, all sources
UMLS: C0206629
Class: Neoplastic Process

Score below 0.1, mostly text-mined (10):
CTNNB1 EGFR ERBB2 TP53 ALK KIT KRAS ABCB1 SST TBC1D9
